Organism: Homo sapiens
Source: miEAA, miRTarBase mature

microRNAs (2):
hsa-miR-615-3p hsa-miR-92a-3p

microRNA set: CELSR1
